phosphatidylinositol-5-phosphate binding
Macaca mulatta, Gene Ontology annotations

Binding to phosphatidylinositol-5-phosphate, a derivative of phosphatidylinositol in which the inositol ring is phosphorylated at the 5' position.

Identifier: GO:0010314
Parent terms: is a anion binding; is a phosphatidylinositol phosphate binding
Aspect: molecular function
Evidence codes: IBA biological aspect of ancestor; IEA electronic annotation

Genes annotated directly (3):
- VEPH1 (ventricular zone expressed PH domain containing 1): enables, IBA
- PLEKHA5 (pleckstrin homology domain containing A5): enables, IBA; IEA
- SESTD1 (SEC14 and spectrin domain containing 1): enables, IBA; IEA

Genes annotated directly: enables, IEA (12):
- SAP30L (SAP30 like)
- JPH2 (junctophilin 2)
- RUBCNL (rubicon like autophagy enhancer)
- PLA2G4E (phospholipase A2 group IVE)
- SH3PXD2B (SH3 and PX domains 2B)
- PLEKHF1 (pleckstrin homology and FYVE domain containing 1)
- PLCZ1 (phospholipase C zeta 1)
- TOM1 (target of myb1 membrane trafficking protein)
- PLA2G4A (phospholipase A2 group IVA)
- RS1 (retinoschisin 1)
- PHLDA3 (pleckstrin homology like domain family A member 3)
- LANCL2 (LanC like glutathione S-transferase 2)
